# Infection by Candida albicans

Organism: Homo sapiens
Source: Enrichr library DisGeNET
Set type: genes associated with a disease
Resource: https://www.disgenet.org

Genes (17):
CASP1, CHI3L1, IL17A, IL1B, ISG15, MAP3K7, MAPK8, MEFV, NFKB1, NLRP3, NR5A2, P2RX5, PTCH1, SERPINB6, TNF, TRAF6, ZC3H12A
